ZCCHC3 (Homo sapiens): relations recorded in MSigDB transcription factor motif sets

ZCCHC3 has its expression controlled by FOXO4; NF1.